Organism: Rattus norvegicus
Source: Gene Ontology annotations
Aspect: biological process
Evidence codes: IEA electronic annotation; ISO sequence orthology; ISS sequence or structural similarity

Genes annotated directly (1):
- Epha4 (Eph receptor A4): involved in, ISS; IEA; ISO

Genes annotated directly: acts upstream of or within, ISO (7):
Bhlhe22, Cdh11, Fbxo45, Nin, Prdm8, Spg11, Zeb2

Further genes annotated to more specific terms (2):
- Scn1b (sodium voltage-gated channel beta subunit 1)
- Slit2 (slit guidance ligand 2)

GO term: corticospinal tract morphogenesis
Generation of a long process of a pyramidal cell, that carries efferent (outgoing) action potentials from the cell body in cerebral cortex layer V towards target cells in the gray matter of the spinal cord. This axonal process is a member of those that make up the corticospinal tract.
Identifier: GO:0021957
Synonyms: corticospinal tract axonogenesis; CST axonogenesis
Parent terms: is a central nervous system projection neuron axonogenesis
Child terms with annotated genes: corticospinal neuron axon guidance (2)
